Organism: Rattus norvegicus
Source: Gene Ontology annotations
Aspect: biological process
Evidence codes: IEA electronic annotation; ISO sequence orthology; ISS sequence or structural similarity

Genes annotated directly (6):
- Cdk6 (cyclin-dependent kinase 6): involved in, IEA; ISO
- Esrrb (estrogen-related receptor beta): involved in, ISS; ISO
- Fezf1 (Fez family zinc finger 1): involved in, IEA; ISO
- Fezf2 (Fez family zinc finger 2): involved in, IEA; ISO
- Nanog (Nanog homeobox): involved in, ISO
- Ncoa3 (nuclear receptor coactivator 3): involved in, ISS; ISO

Further genes annotated to more specific terms (1):
Hnrnpd

GO term: cell dedifferentiation
The process in which a specialized cell loses the structural or functional features that characterize it in the mature organism, or some other relatively stable phase of the organism's life history. Under certain conditions, these cells can revert back to the features of the stem cells that were their ancestors.
Identifier: GO:0043697
Parent terms: is a dedifferentiation; is a cellular developmental process
Child terms with annotated genes: hepatocyte dedifferentiation (1)
